Organism: Mus musculus
Source: ChIP-Atlas target genes
Method: ChIP-seq peaks within 1 kb of the transcription start site, averaged over public experiments; at most 1,000 genes are listed

Genes ranked by mean peak score (290):
Eapp, Gtf3c6, Rps29, Tti2, H4c11, H3c6, Tex14, H2ac19, H2ac18, H4c14, Ier2, H3c15, H3c14, H4c4, H2bc18, H2bc4, H2ac6, Alyref2, Oasl1, H4c3, Grcc10, H1f3, H2ax, H3c7, H2bc9,
H1f2, Poldip3, H2bc21, H2ac21, H2ac20, Klf2, H2bc1, H2ac1, Rdm1, Znfx1, Ftl1, Sspn, H4c9, H4c12, H4c18, H1f4, H3c13, H3c3, Hspa8, Mt1, H2bc6, H2bc24, H2bc23, H2ac24, H2ac23,
Mt2, Asmt, Naaa, Slc2a3, Zbtb37, Spink10, Fbxo38, H3f3b, H4c1, H3c2, H4c17, H2bc12, H2ac12, Lemd2, H4c6, Fgf4, H2bc15, H2ac15, Prkcsh, Odad3, Npm2, Usp31, H3c1, Rpl3, H2bc13,
H2ac13, H3c8, H3c10, Txndc15, H1f5, Eef1a1, H2bc11, H2ac11, H2bc22, H2ac22, Slmap, Tdh, Slx4ip, Mkks, H2bc7, H2ac7, Txnip, Sgk1, H2bc3, Rps12, H2bc8, H2ac8, Gtf2a1, Farsa, Pgk1,
H4c2, Ptma, H3c4, Cradd, H3c11, H2az1, Gapdh, Spry4, Sox2, H4f16, Cdk5rap2, Ccdc124, H2ac10, H4c8, Rps9, Psmb5, Tsc22d1, Sde2, H2bc14, Mcl1, Usf1, H1f1, Hsp90aa1, Ddx3x, Ints6,
Ppp1r10, Traf7, Tomm40l, Apoa2, Mtmr7, L1td1, Actg1, Mrps18b, Slc20a1, Hnrnpf, Rps20, Ing1, Polr2a, Prepl, Camkmt, Slc2a1, Ddit4, Phf10, Zfp532, Tpgs1, Pnp, Cenpu, Prmt5, Micu2, Cd38,
Srsf2, Mfsd11, Nabp1, Khdc4, Kansl3, Rcc1l, Klf3, Rps2, Scd2, Tet1, Hnrnpa3, Spry2, Eps15, Snx1, Ppia, H2ac4, Ciao2a, Hmga1b, Hmga1, Kat7, Zfp36l1, Ints10, Zc3h10, Morf4l1, Fut10,
Stag3, Gpc2, Ctcf, Chac1, Ubtf, Snx5, Mgme1, Mcmbp, Hacd2, Arl15, H2ac25, Prdx1, Cnpy1, B4gat1, Zfp37, Agap2, Zfp42, Supt5, Rps27rt, Rab13, Zscan10, Pkp2, Ncor1, Selenov, Ndrg3,
Id1, Dnajb14, Ccdc174, Slc39a10, Wbp4, Knstrn, Elf1, Tcte3, Dynlt2a2, Ermardl1, Dynlt2a3, Fn1, Sinhcaf, Slc3a2, Mkrn1, Ctnna3, Cep350, Uqcrh, Trim71, Lrrc41, Zfp57, Elovl6, Rplp0, Tbc1d17, Chd2,
Akt1s1, Smap1, Knl1, Prpsap1, Ilf2, Socs2, Ermard, Agbl5, Nanog, H2bc27, Aldoa, Stk31, Lpar6, Acp6, Neurog3, Hnrnpab, Tcf15, Mat2a, Lemd1, Gpr137, Cdh1, Bad, Arl6ip1, Mettl3, Ciart,
Ubb, Cripto, Hacl2, Actb, Trh, 1810009A15Rik, Szrd1, Ier5l, Apoe, Gpx1, Hsp90ab1, Mettl26, Srsf3, Caml, Tle4, A430005L14Rik, Actr3, Ermardl2, Gm13290, Gm13289, Gm13288, Gm13285, Mymx, Calr, Eif4a1,
Zfp553, Phc1, Mllt10, Rps27a, Clhc1, Pcbp1, Dido1, Exosc2, Meiosin, Ndufs7, Hnrnpa0, Fmc1, Tbl1xr1, Nucleolin, Gadd45a

Factor: Ell2 (elongation factor for RNA polymerase II 2)
